Organism: Mus musculus
Source: miEAA, miRTarBase mature

microRNAs (8):
- mmu-miR-3473c
- mmu-miR-466d-5p
- mmu-miR-466i-5p
- mmu-miR-466k
- mmu-miR-466l-5p
- mmu-miR-883a-3p
- mmu-miR-883a-5p
- mmu-miR-883b-3p

microRNA set: Adarb2
